# GLUTAMIC ACID

Organism: Homo sapiens
Source: DGIdb

Targets (10):
- EHMT2 (euchromatic histone lysine methyltransferase 2): DTC
- GRIA2 (glutamate ionotropic receptor AMPA type subunit 2): DTC
- GRM1 (glutamate metabotropic receptor 1): agonist; GuideToPharmacology
- GRM2 (glutamate metabotropic receptor 2): agonist; GuideToPharmacology
- GRM3 (glutamate metabotropic receptor 3): agonist; GuideToPharmacology
- GRM4 (glutamate metabotropic receptor 4): agonist; GuideToPharmacology
- GRM5 (glutamate metabotropic receptor 5): agonist; GuideToPharmacology
- GRM6 (glutamate metabotropic receptor 6): agonist; GuideToPharmacology
- GRM7 (glutamate metabotropic receptor 7): agonist; GuideToPharmacology
- GRM8 (glutamate metabotropic receptor 8): agonist; GuideToPharmacology
